Organism: Homo sapiens
Source: Enrichr library Rummagene signatures
Set type: gene sets mined from supplementary tables of open-access papers
Resource: https://rummagene.com/

Labelled down (59):
EGR3 CD44 DGKA SLCO1A2 DACH1 ADH1A NFYB CAT NFIC CD36 BCAM ROPN1B LSM5 PAIP2B SNED1 NLRP10 CRISP3 SEMA3D PRKAR1B SYNE2 EXPH5 RORA SLC7A8 TNXA ALDH1A1
ADH1B MYOF FETUB NXN DSG1 NRP2 KLF4 MSRB2 TSPAN1 ZBTB7C FBXW7 ABHD6 SKIC3 OR5P3 ADH1C ROS1 PGF ADAMTS2 TMEM70 PCDH7 QPCT TXNIP CD34 PPFIBP1 LAMA2
MOGAT2 CACNB4 SSTR2 ALDH3B2 ROPN1 PPARG ACSL1 SERINC3 TNXB

Gene list: PMC9035872-DataSheet 4.xlsx-Down Meta Analysis-Downregulated Genes
Study: PMC9035872
